pc3
Homo sapiens, Harmonizome dataset GeneRIF Biological Term Annotations

Human prostate carcinoma cell line; established from the bone marrow metastasis isolated post-mortem from a 62-year-old Caucasian man with grade IV prostate cancer, poorly differentiated adenocarcinoma, after androgen suppression therapy; described to form tumors in nude mice, to grow in soft agar, and to be unresponsive to androgen treatment. (Experimental Factor Ontology, EFO_0002074)

Set type: biological term
Association: gene-biological term associations from literature-supported statements describing functions of genes
Measurement: association by literature curation

Genes (193):
GPER1, CCL2, SFN, FLT4, NR4A1, ALDH1A1, ADAM17, CASP3, PCSK1, IGFBP3, TLR4, CASR, PAWR, MECP2, SP1, PRKCA, DUOX1, INPP4B, CDK9, ALOX15B, ERG, PXN, BCL2, SIRT1, HIF1A,
DIABLO, GNL3, CXCL16, NEU2, MIR181B2, FOXO1, ITGB3, MIR205, DUOX2, CHGA, GDF9, SLC15A1, ERBB4, ACAT1, CXCR6, HSPB1, GDF15, MIR181B1, PAK1, LEF1, KLK3, IGF2BP1, MT3, EPHA1, RELB,
GLS, MBD1, KLK5, CD44, VEGFA, RAC1, CCR1, PGGT1B, MIR148A, ITGB1, CHKA, MIR218-1, NGFR, MT1A, ERGIC2, CMTM5, INPPL1, BTG2, CLU, CD276, CCL5, FGF8, F2R, UCHL1, MAPK3,
ST14, URGCP, MYC, PTHLH, MIR143, EZR, AHR, PTGS2, MIR221, PPARG, FLNA, EGR1, MIR373, TPD52, SHC1, ERBB2, MIR145, ATG5, S1PR5, FOS, PTEN, MTOR, BAX, IDH2, SLC7A5,
NOG, RRM2B, IGF1R, CCN3, CXCL5, ZFP42, AKT1, TNF, RPS6KA5, KLK11, GDF2, PODXL, HDAC1, CCR7, SMAD3, IFNB1, TRPC6, CFLAR, PLAC8, PARM1, ITGA3, CDH1, AMACR, RIPOR2, RHOA,
SKP2, RRM2, RXRA, MTA1, PARP1, MAPK1, MAPK14, TPM2, CCN1, CDKN1B, PRSS8, BSG, NTSR1, MAPK8, MELTF, BIRC5, CD151, HDAC2, SLC5A6, MGAT5, ECRG4, CYP19A1, NPEPPS, NFKB1, NKX3-1,
MIR222, RBP4, ADAM15, IGFBP7, ARHGAP1, JUN, TP53, CAVIN1, ECE1, CXCL8, MMP9, RB1CC1, ADRA1B, MMP2, DNMT1, AR, STS, GJA1, SMAD4, ITGA6, TMPRSS2, SPHK1, MIR133A1, BMI1, IL6,
DDB2, CXCL1, MT2A, ID1, SPP1, GPNMB, KDR, PMEPA1, MST1R, CDKN1A, PDGFD, PURA, FOLH1, EPHB4, MIR133B, JTB, TNFSF10, PTK2
